Organism: Homo sapiens
Source: ChEA3, GTEx co-expression library
Content: the 300 genes whose expression follows the factor's most closely across GTEx samples

Co-expressed genes (300):
FOXL2NB, KLHDC8A, ARX, CPZ, LINC01391, SIGLEC11, WFIKKN2, AFAP1-AS1, PWWP3B, RBP1, SIGLEC16, LEMD1-AS1, NRK, WT1-AS, RPL3, LINC02126, GREB1, MDK, UBXN8, IGFBP5, MCC, CLSTN2, SYTL4, MEX3A, TENM4,
CRYGD, RASL11B, HS3ST1, SIMC1, PROK1, RPS8, VLDLR-AS1, LHX9, ADRB3, EML5, KLF3-AS1, RPL13A, TMEM221, TTC8, PABIR3, ACSM3, MIR503HG, ECEL1, EPCIP, TSHZ3, DIO3OS, RPL5, ALMS1P1, LRRC17, SNCAIP,
IGSF10, PHF6, OBSL1, SNHG32, PEG3, POLDIP3, EEF2, GLI2, MSH6, RPL13, LINC00908, HNRNPA1, VLDLR, BST2, ST13, SULF2, GSTM5, LINC02102, MEG3, DUBR, KCNQ1OT1, RPS3, ASIP, MTRNR2L4, LINC01659,
BAMBI, LINC02021, MMP21, RPL10, SLC25A17, LINC00473, ARMCX4, WASIR1, RPS4X, PTK7, GALNT10, ZMYM3, CDAN1, SMO, SOX4, TCEAL9, ADAMTS16, LINC01262, CDK15, ZIM2, TMEM98, CXXC1P1, FSHR, TRO, TARID,
BNC2, WIPF3, SLC8B1, MORF4L2, CDH11, ZNF660, AMHR2, NINL, RBMX, WT1, CPSF6, BTNL2, NTN5, ZNF66, ROBO3, DCAF16, NYNRIN, ANGPTL5, NXPH2, TSHZ1, FKBP7, CCDC194, SMC5, CDH23, NR2F2-AS1,
RPL4, PRDM5, PPT2, TRABD2A, BNC2-AS1, CHST7, METAP1D, URAHP, PDGFRA, ZDBF2, ELP2, ZNF559, CASP9, NFATC4, CDK9, BPESC1, PCNX4, TCEAL4, KCNMB2, RPS6, INHA, HAUS5, CCDC8, HOXD3, STT3B,
ZNF135, SNORA26, FOXO6, UBE2Q2P1, RPL15, RPL7A, TCEAL1, FBXO21, PRR3, ZNF286A, ZNF516, HOXD4, PRMT9, RPS24, NAXD, GATA4, FAM153B, RPS11, PWRN3, LPAR4, SNHG19, PCDHB5, ZNF626, DVL2, DET1,
RPL31, RPS25, MAGED2, ZFTA, TXLNG, EEF1A1, RPS27, LINC02691, DM1-AS, NECAB3, IGDCC4, SULT1C4, GATA6, TIA1, SPART-AS1, GAS5, CEP290, PCOLCE-AS1, DAPK1, RPL17, DRC9, ZNF512, RPL23, UBE2I, RPL24,
CUL7, OSR2, RESF1, P3H3, COL16A1, SNORA11, GSTM2, SCML2, TMEM8B, RPL18, LINC01359, HS6ST2, ZNF334, ZNF665, ZSWIM5, TMEM198, RUSF1, MATN1, ZNF471, TCTN2, H3-7, SLF2, NPHP3, NKAPP1, CRIPTO3,
CRIPTO, MSI2, NR2F2, NLGN4X, C12orf57, WASIR2, PBX3, TMEM18, SMG6, RACK1, ZNF141, MIR100HG, ZBTB12, FFAR1, DANCR, CDH3, TRIB2, IMPDH2, RPL35A, BICD1, FPGS, ZNF300, RYK, RPRM, ZNF10,
TRMT44, PAXBP1, WDR6, PLXNA3, DYNC2LI1, ZNF503, ZFP92, MIMT1, RPS3A, CCDC170, MAMDC2-AS1, RPL23A, RPL9, WDR35, RPAIN, MMP23B, CCL26, GOLGA6L4, RPL8, TTLL3, RPL22, ZNF577, GABPB2, ZNF32-AS2, TTC28,
LINC01656, SMARCA1, ZNF214, CKMT2-AS1, NBL1, TRMT112, USP51, RPS27A, NR4A1, NXNL2, ZKSCAN7, MKS1, ADAMTS9-AS2, TSPAN6, GPRASP1, ADAMTS1, GAS1RR, NSA2, ZNF618, SNORA11G, IFT172, ZNF594, C7, PPIAP46, TMSB15B

Transcription factor: FOXL2 (forkhead box L2)
